278 min post first-cleavage Ce
Caenorhabditis elegans, WormBase development annotations

The time period encompassing the 278th minute post first cleavage at 20 Centigrade with respect to Sulston's lineage tree.

Identifier: WBls:0000389
Parent terms: is a occurrent; is a C. elegans life stage occurring during gastrulation; part of gastrulating embryo Ce

Genes expressed at this stage: WBPaper00040986 (79):
- zip-8 (bZIP transcription factor 8)
- ges-1 (Gut esterase 1)
- ceh-41 (Homeobox domain-containing protein)
- ceh-16 (Homeobox protein engrailed-like ceh-16)
- B0310.2 (C2H2-type domain-containing protein;Putative zinc finger protein B0310.2)
- fkh-4 (Forkhead box protein fkh-4)
- vab-7 (Homeobox protein vab-7)
- ceh-32 (Homeobox protein ceh-32)
- sup-37 (C2H2-type domain-containing protein)
- elt-1 (GATA-type domain-containing protein;Transcription factor elt-1)
- mep-1 (MOG interacting and ectopic P-granules protein 1)
- ceh-21 (Homeobox protein ceh-21)
- nhr-49 (NR LBD domain-containing protein;Nuclear hormone receptor family member nhr-49)
- tbx-9 (T-box transcription factor tbx-9)
- nhr-23 (Nuclear hormone receptor family member nhr-23)
- dpl-1 (Transcription factor dpl-1)
- ceh-6 (Homeobox protein ceh-6)
- madf-10 (MADF domain-containing protein)
- hlh-3 (Helix-loop-helix protein 3)
- tbx-35 (T-box transcription factor tbx-35)
- lsy-27 (Zinc finger protein lsy-27)
- pros-1 (Homeobox protein prospero homolog 1)
- mir-57 (ncRNA)
- moe-3 (CCCH-type zinc finger protein moe-3)
- egl-5 (Homeobox protein egl-5)
- elt-6 (Transcription factor elt-6)
- lin-26 (Transcription factor lin-26)
- lin-39 (Homeobox protein lin-39)
- tbx-8 (T-box transcription factor tbx-8)
- pha-4 (Defective pharyngeal development protein 4)
- unc-130 (Forkhead box protein unc-130)
- eef-1A.1 (Elongation factor 1-alpha)
- pal-1 (Homeobox protein pal-1)
- pgp-3 (Multidrug resistance protein pgp-3)
- dpy-31 (Zinc metalloproteinase dpy-31)
- myrf-2 (Myelin regulatory factor homolog 2, N-terminal)
- sdz-28 (BTB domain-containing protein)
- eor-1 (C2H2-type domain-containing protein;Zinc finger protein)
- C25D7.10 (TPT domain-containing protein)
- F21D5.9 (C2H2-type domain-containing protein)
- nhr-68 (NR LBD domain-containing protein;Nuclear hormone receptor family member nhr-68)
- mnm-2 (Zinc finger protein mnm-2)
- nhr-69 (Nuclear hormone receptor family member nhr-69)
- tlp-1 (Zinc finger protein tlp-1)
- F16B12.6 (DUF7747 domain-containing protein)
- die-1 (C2H2-type domain-containing protein)
- ceh-36 (Homeobox protein ceh-36)
- mab-5 (Homeobox protein mab-5)
- C50F7.5 (Basic proline-rich protein)
- gadr-1 (pseudo)
- ama-1 (DNA-directed RNA polymerase II subunit RPB1)
- cdc-5L (Cell division cycle 5-like protein)
- alr-1 (Homeobox ARX homolog alr-1)
- saeg-2 (Suppressor of activated egl-4 protein 2)
- rad-54.L2 (Helicase ARIP4;Helicase ATP-binding domain-containing protein)
- egl-27 (Egg-laying defective protein 27;GATA-type domain-containing protein)
- glp-1 (glp-1/Notch intracellular domain)
- nfyb-1 (Nuclear transcription factor Y subunit nfyb-1)
- nhr-25 (Nuclear hormone receptor family member nhr-25)
- swsn-7 (ARID domain-containing protein;SWI/SNF chromatin remodeling complex subunit swsn-7)
- pbrm-1 (Bromo domain-containing protein;HMG box domain-containing protein)
- nhr-171 (Nuclear receptor domain-containing protein)
- dsl-1 (Delta-like protein dsl-1)
- attf-4 (AT hook-containing protein attf-4)
- hlh-16 (BHLH domain-containing protein)
- R144.3 (C2H2-type domain-containing protein)
- dhhc-10 (Palmitoyltransferase)
- rbm-26 (C3H1-type domain-containing protein;RRM domain-containing protein)
- lin-32 (Protein lin-32)
- lin-11 (Protein lin-11)
- nhr-2 (Nuclear hormone receptor family member nhr-2)
- ceh-43 (Homeobox domain-containing protein;Homeobox protein ceh-43)
- T22C8.3 (C2H2-type domain-containing protein)
- cep-1 (Transcription factor cep-1)
- tps-2 (Alpha,alpha-trehalose-phosphate synthase;Trehalose-6-phosphate phosphatase C-terminal domain-containing protein)
- tbx-11 (Putative T-box protein 11)
- sma-9 (Transcription factor sma-9)
- nhr-67 (Nuclear hormone receptor family member nhr-67)
- cnd-1 (Neurogenic differentiation factor 1)
